# regulation of protein acetylation

Organism: Homo sapiens
Source: Harmonizome dataset GO Biological Process Annotations 2023
Set type: biological process
Association: gene-biological process associations from curated gene annotations
Measurement: association by literature curation

Any process that modulates the frequency, rate or extent of protein acetylation. (Gene Ontology, GO_1901983)

Genes (10):
- BMAL1 (basic helix-loop-helix ARNT like 1)
- CEP295 (centrosomal protein 295)
- DDX3X (DEAD-box helicase 3 X-linked)
- FAM161A (FAM161 centrosomal protein A)
- GSK3B (glycogen synthase kinase 3 beta)
- KAT5 (lysine acetyltransferase 5)
- MAGEA2 (MAGE family member A2)
- PARK7 (Parkinsonism associated deglycase)
- SIRT1 (sirtuin 1)
- TAOK1 (TAO kinase 1)

Link: http://amigo.geneontology.org/amigo/term/GO_1901983
